# DNA repair

Organism: Homo sapiens
Source: Gene Ontology annotations
Aspect: biological process
Evidence codes: IBA biological aspect of ancestor; IC inferred by curator; IDA direct assay; IEA electronic annotation; IGI genetic interaction; IMP mutant phenotype; ISS sequence or structural similarity; NAS non-traceable author statement; TAS traceable author statement

The process of restoring DNA after damage. Genomes are subject to damage by chemical and physical agents in the environment (e.g. UV and ionizing radiations, chemical mutagens, fungal and bacterial toxins, etc.) and by free radicals or alkylating agents endogenously generated in metabolism. DNA is also damaged because of errors during its replication. A variety of different DNA repair pathways have been reported that include direct reversal, base excision repair, nucleotide excision repair, photoreactivation, bypass, double-strand break repair pathway, and mismatch repair pathway.

Genes annotated directly (141):
- SLX4 (SLX4 structure-specific endonuclease subunit): involved in, IMP PMID:19595722; IEA
- MUTYH (mutY DNA glycosylase): involved in, TAS PMID:8682794; IEA
- RUVBL2 (RuvB like AAA ATPase 2): involved in, TAS PMID:10428817
- RPS3 (ribosomal protein S3): involved in, IMP PMID:19059439
- APEX1 (apurinic/apyrimidinic endodeoxyribonuclease 1): involved in, IDA PMID:1627644; IDA PMID:9560228; IEA
- RRM2 (ribonucleotide reductase regulatory subunit M2): involved in, IDA PMID:22632967; IEA
- NME3 (NME/NM23 nucleoside diphosphate kinase 3): involved in, IMP PMID:26945015
- RAD51D (RAD51 paralog D): involved in, TAS PMID:9570954; IEA
- MRE11 (MRE11 double strand break repair nuclease): involved in, TAS PMID:9705271; TAS PMID:9931460
- POLE2 (DNA polymerase epsilon 2, accessory subunit): involved in, TAS PMID:9405441
- LIG1 (DNA ligase 1): involved in, TAS PMID:8696349; IEA
- MACROH2A1 (macroH2A.1 histone): involved in, IDA PMID:21211722
- NPM1 (nucleophosmin 1): involved in, IDA PMID:19188445
- RECQL4 (RecQ like helicase 4): involved in, TAS PMID:9878247; IEA
- PSMB6 (proteasome 20S subunit beta 6): involved in, NAS PMID:32134919
- RAD51B (RAD51 paralog B): involved in, TAS PMID:9512535; IEA
- CHEK1 (checkpoint kinase 1): involved in, IMP PMID:19716789
- ERCC3 (ERCC excision repair 3, TFIIH core complex helicase subunit): involved in, IMP PMID:2167179
- NOP53 (NOP53 ribosome biogenesis factor): involved in, IMP PMID:21741933
- RPA3 (replication protein A3): involved in, IDA PMID:20545304; IEA
- FANCG (FA complementation group G): involved in, TAS PMID:9256465
- UBE2B (ubiquitin conjugating enzyme E2 B): involved in, IGI with UniProtKB:P06104 PMID:1717990; IBA
- SMARCA5 (SNF2 related chromatin remodeling ATPase 5): involved in, IDA PMID:23911928
- PARP2 (poly(ADP-ribose) polymerase 2): involved in, IDA PMID:30104678; IDA PMID:34108479; IEA
- FBH1 (F-box DNA helicase 1): involved in, IDA PMID:23319600
- PWWP3A (PWWP domain containing 3A, DNA repair factor): involved in, IMP PMID:20347427; IBA
- RAD17 (RAD17 checkpoint clamp loader component): involved in, TAS PMID:9660800; IEA; IBA
- RAD51 (RAD51 recombinase): involved in, TAS PMID:8358431; IEA
- CENPS (centromere protein S): involved in, IDA PMID:20347429
- ASF1A (anti-silencing function 1A histone chaperone): acts upstream of or within, IDA PMID:11897662
- TDP1 (tyrosyl-DNA phosphodiesterase 1): involved in, IDA PMID:17948061; IEA; IBA
- POLB (DNA polymerase beta): involved in, TAS PMID:8168825; IEA
- FAN1 (FANCD2 and FANCI associated nuclease 1): involved in, IMP PMID:20603073; IEA
- BRCA1 (BRCA1 DNA repair associated): involved in, NAS PMID:22369660; IEA
- RRM1 (ribonucleotide reductase catalytic subunit M1): involved in, IDA PMID:11719458
- MUS81 (MUS81 structure-specific endonuclease subunit): involved in, IMP PMID:19596235
- BARD1 (BRCA1 associated RING domain 1): involved in, NAS PMID:22369660; IBA
- MSH6 (mutS homolog 6): involved in, IDA PMID:8942985
- RECQL5 (RecQ like helicase 5): involved in, IMP PMID:22973052; TAS PMID:9878247; IEA
- NABP1 (nucleic acid binding protein 1): involved in, IMP PMID:19683501
- UBE2A (ubiquitin conjugating enzyme E2 A): involved in, IGI with UniProtKB:P06104 PMID:1717990; IBA
- HUS1 (HUS1 checkpoint clamp component): involved in, TAS PMID:9872989; IEA
- EXO1 (exonuclease 1): involved in, TAS PMID:10364235
- POLQ (DNA polymerase theta): involved in, TAS PMID:10395804
- PARK7 (Parkinsonism associated deglycase): involved in, IDA PMID:28596309
- KMT5B (lysine methyltransferase 5B): involved in, IMP PMID:28114273; IEA
- ADPRS (ADP-ribosylserine hydrolase): involved in, IMP PMID:30045870
- POLD1 (DNA polymerase delta 1, catalytic subunit): involved in, TAS PMID:3146346
- UPF1 (UPF1 RNA helicase and ATPase): involved in, IDA PMID:16488880
- ERCC6 (ERCC excision repair 6, chromatin remodeling factor): involved in, IMP PMID:26218421; IEA
- XPA (XPA, DNA damage recognition and repair factor): involved in, IDA PMID:1601884; IMP PMID:1601884
- TREX1 (three prime repair exonuclease 1): involved in, TAS PMID:10393201; IEA
- CDK1 (cyclin dependent kinase 1): involved in, TAS PMID:21655336
- RRM2B (ribonucleotide reductase regulatory TP53 inducible subunit M2B): involved in, IDA PMID:11719458; IEA
- TOPBP1 (DNA topoisomerase II binding protein 1): involved in, NAS PMID:12773567; NAS PMID:22369660
- RFC3 (replication factor C subunit 3): involved in, IBA; IEA
- ZRANB3 (zinc finger RANBP2-type containing 3): involved in, IDA PMID:22759634; IDA PMID:28621305; IBA
- USP45 (ubiquitin specific peptidase 45): acts upstream of or within, IMP PMID:25538220 | involved in, IBA
- RAD54L (RAD54 like): involved in, TAS PMID:8805304
- DDB2 (damage specific DNA binding protein 2): involved in, TAS PMID:8798680; IEA; IBA
- GTF2H3 (general transcription factor IIH subunit 3): involved in, TAS PMID:8194529
- POLI (DNA polymerase iota): involved in, TAS PMID:10458907; IEA
- RAD51C (RAD51 paralog C): involved in, IDA PMID:19451272; TAS PMID:9469824; IEA
- CSNK1E (casein kinase 1 epsilon): involved in, TAS PMID:7797465
- ZBTB1 (zinc finger and BTB domain containing 1): involved in, IMP PMID:24657165
- UBE2T (ubiquitin conjugating enzyme E2 T): involved in, IMP PMID:16916645
- PSMA6 (proteasome 20S subunit alpha 6): involved in, NAS PMID:32134919
- NUDT1 (nudix hydrolase 1): involved in, IC PMID:10373420
- FANCC (FA complementation group C): involved in, TAS PMID:1574115
- REXO4 (RNA exonuclease 4): involved in, IDA PMID:21602889
- ERCC4 (ERCC excision repair 4, endonuclease catalytic subunit): involved in, IGI with TERF2 PMID:17055345; IMP PMID:19596235; IEA
- USP3 (ubiquitin specific peptidase 3): involved in, IMP PMID:17980597; IBA
- PSMA4 (proteasome 20S subunit alpha 4): involved in, NAS PMID:32134919
- RPA4 (replication protein A4): involved in, IDA PMID:20545304; IEA
- FMR1 (fragile X messenger ribonucleoprotein 1): involved in, IDA PMID:24813610; IEA
- ERCC1 (ERCC excision repair 1, endonuclease non-catalytic subunit): acts upstream of or within, IMP PMID:25538220 | involved in, IEA
- PSMA1 (proteasome 20S subunit alpha 1): involved in, NAS PMID:32134919
- UVRAG (UV radiation resistance associated): involved in, IMP PMID:22542840; TAS PMID:9169138; IEA
- VCP (valosin containing protein): involved in, NAS PMID:16140914
- PSMA2 (proteasome 20S subunit alpha 2): involved in, NAS PMID:32134919
- PSMB1 (proteasome 20S subunit beta 1): involved in, NAS PMID:32134919
- NSMCE3 (NSE3 component of SMC5/6 complex): involved in, IMP PMID:27427983
- RAD1 (RAD1 checkpoint DNA exonuclease): involved in, TAS PMID:9872989; IBA
- GADD45A (growth arrest and DNA damage inducible alpha): involved in, TAS PMID:7973727
- PSMB2 (proteasome 20S subunit beta 2): involved in, NAS PMID:32134919
- RFC5 (replication factor C subunit 5): involved in, NAS PMID:8999859; IBA
- ZNF668 (zinc finger protein 668): involved in, IMP PMID:34313816
- POLK (DNA polymerase kappa): involved in, TAS PMID:10620008; IDA PMID:28297716; IEA
- BTG2 (BTG anti-proliferation factor 2): involved in, TAS PMID:8944033
- FANCA (FA complementation group A): involved in, TAS PMID:8896564
- PSME4 (proteasome activator subunit 4): involved in, NAS PMID:32134919; ISS; IEA
- GTF2H4 (general transcription factor IIH subunit 4): involved in, TAS PMID:9118947
- SLX1A (structure-specific endonuclease subunit SLX1A): involved in, IMP PMID:19595721; IMP PMID:19595722; IMP PMID:19596235; IMP PMID:19596236; 1 more
- HINFP (histone H4 transcription factor): involved in, IMP PMID:17974976
- RAD18 (RAD18 E3 ubiquitin protein ligase): involved in, NAS PMID:10884424; IEA
- NABP2 (nucleic acid binding protein 2): involved in, IMP PMID:18449195; IMP PMID:19683501; ISS (happens during mitotic S phase); IEA
- XRCC3 (X-ray repair cross complementing 3): involved in, IGI PMID:10422536; TAS PMID:9660962; IEA
- BRIP1 (BRCA1 interacting DNA helicase 1): involved in, NAS PMID:22369660; IEA
- RAD51AP1 (RAD51 associated protein 1): involved in, NAS PMID:9396801; TAS PMID:9396801
- BACH1 (BTB domain and CNC homolog 1): involved in, IMP PMID:11301010
- CHRNA4 (cholinergic receptor nicotinic alpha 4 subunit): involved in, IMP PMID:16332175
- PSMB5 (proteasome 20S subunit beta 5): involved in, NAS PMID:32134919
- CHD1L (chromodomain helicase DNA binding protein 1 like): involved in, TAS PMID:19661379; IDA PMID:34486521; IEA
- FBXO6 (F-box protein 6): involved in, TAS PMID:19716789
- MBD4 (methyl-CpG binding domain 4, DNA glycosylase): involved in, TAS PMID:10097147; IEA
- XRCC2 (X-ray repair cross complementing 2): involved in, IGI PMID:10422536; TAS PMID:9628903; IEA
- RPA1 (replication protein A1): involved in, IMP PMID:18469000; IDA PMID:20545304; IEA
- INIP (INTS3 and NABP interacting protein): involved in, IMP PMID:19605351; IEA; IBA
- TREX2 (three prime repair exonuclease 2): involved in, TAS PMID:10391904; IEA
- PARP1 (poly(ADP-ribose) polymerase 1): involved in, TAS PMID:10958667; TAS PMID:17396150; IDA PMID:30104678; IDA PMID:30675909; 5 more
- DDB1 (damage specific DNA binding protein 1): involved in, TAS PMID:8798680; IBA
- SUMO1 (small ubiquitin like modifier 1): involved in, TAS PMID:8812453
- PSMB4 (proteasome 20S subunit beta 4): involved in, NAS PMID:32134919
- KMT5C (lysine methyltransferase 5C): involved in, IMP PMID:28114273; IEA
- SMC1A (structural maintenance of chromosomes 1A): involved in, TAS PMID:11877377
- GTF2H1 (general transcription factor IIH subunit 1): involved in, TAS PMID:9118947
- PARP4 (poly(ADP-ribose) polymerase family member 4): involved in, TAS PMID:10100603; NAS PMID:12101391
- TRIM28 (tripartite motif containing 28): involved in, IDA PMID:17178852
- RECQL (RecQ like helicase): involved in, TAS PMID:7961977; IEA
- POLA1 (DNA polymerase alpha 1, catalytic subunit): involved in, IMP PMID:11470886
- PSMB3 (proteasome 20S subunit beta 3): involved in, NAS PMID:32134919
- FANCL (FA complementation group L): involved in, IMP PMID:16916645; IBA
- POLH (DNA polymerase eta): involved in, TAS PMID:10871396; IEA
- TICRR (TOPBP1 interacting checkpoint and replication regulator): involved in, ISS
- ATR (ATR checkpoint kinase): involved in, TAS PMID:8610130; IEA
- BLM (BLM RecQ like helicase): involved in, NAS PMID:7585968; IEA
- HPF1 (histone PARylation factor 1): involved in, IDA PMID:32028527; IDA PMID:34108479
- XPC (XPC complex subunit, DNA damage recognition and repair factor): involved in, TAS PMID:1522891
- APLF (aprataxin and PNKP like factor): involved in, IDA (part of protein localization to chromatin) PMID:21211722; IDA PMID:30104678
- RAD50 (RAD50 double strand break repair protein): involved in, IDA PMID:9705271; IEA
- ALKBH1 (alkB homolog 1, histone H2A dioxygenase): involved in, IDA PMID:19959401
- INTS3 (integrator complex subunit 3): involved in, IMP PMID:19605351; IMP PMID:19683501
- FEN1 (flap structure-specific endonuclease 1): involved in, TAS PMID:8007985; IBA
- PSMB7 (proteasome 20S subunit beta 7): involved in, NAS PMID:32134919
- MSH2 (mutS homolog 2): involved in, IDA PMID:8942985
- PSMA3 (proteasome 20S subunit alpha 3): involved in, NAS PMID:32134919
- PSMA5 (proteasome 20S subunit alpha 5): involved in, NAS PMID:32134919
- MEN1 (menin 1): involved in, NAS PMID:12874027
- PSMA7 (proteasome 20S subunit alpha 7): involved in, NAS PMID:32134919
- RAD9A (RAD9 checkpoint clamp component A): involved in, TAS PMID:8943031; IEA; IBA
- MSH3 (mutS homolog 3): involved in, IDA PMID:8942985

Genes annotated directly: involved in, IEA (48):
WRN, CENPX, GTF2H2, ALKBH2, DMAP1, NEIL3, EME1, FANCM, PNKP, POLM, ATM, BRCA2, GTF2H2C, RAD52, RTEL1, REV3L, NSMCE1, KIF22, PARP3, EEPD1, REV1, NEIL1, LIG4, RPA2, NTHL1,
PIF1, NBN, POLL, BRCC3, UNG, DCLRE1A, EME2, POLE, UIMC1, RBBP8, WRNIP1, HMCES, MGME1, DMC1, RFC1, PRKDC, DNTT, LIG3, FANCD2, OGG1, FANCI, APEX2, SPRTN

Genes annotated directly: involved in, IBA (18):
ATRIP, DOT1L, EP400, ERCC6L, HLTF, MAD2L2, MNAT1, RFC2, RFC4, RMI2, RNF4, SMARCAL1, TIMELESS, TOP3A, TOP3B, TTF2, UBE2U, WDHD1

Genes annotated directly: involved in, IEA; IBA (6):
ALKBH3, EID3, INO80, MGMT, NSMCE4A, RAD9B

Shown not to apply (1):
- POLA1 : involved in, IDA PMID:3335506

Complexes and other annotated entities (5):
- Ribonucleoside-diphosphate reductase RR1 complex, RRM2B variant: involved in, IDA PMID:11719458
- Replication protein A complex, RPA4 variant: involved in, IDA PMID:20545304
- BRCA1-B complex: involved in, NAS PMID:22369660
- PA200-20S-PA200 double-capped proteasome complex: involved in, NAS PMID:32134919
- PA200-20S single-capped proteasome: involved in, NAS PMID:32134919

Further genes annotated to more specific terms (226):
ACTR5, RAD23A, MCM7, MEIOB, XRCC5, CCNH, MCM3, LMNA, RNASEH2B, HMGA1, MORF4L1, CSNK2A3, KDM2A, MEIOC, ZGRF1, SIRT6, OTUD4, DNA2, COMMD1, SMC6, PMS2P2, EXD2, POLR2I, FIGNL1, PRIMPOL,
MCMDC2, AUNIP, XAB2, ANP32A, ZSWIM7, RNF169, ANKLE1, PPP5C, PMS2, PMS2P1, PRDM9, FANCE, ATP23, SETMAR, FAAP20, NSD2, DCLRE1B, PRPF19, FANCF, NEURL4, RNASEH2A, TENT4A, MBTD1, ABRAXAS1, XRCC6,
RMI1, POLG, SMUG1, CNOT12, ZMYND8, BRME1, RAD23B, GTF2H5, POLD3, FAM111B, BRD9, WHR1, RAD21, DDX1, NIPBL, ASCC2, EPC1, PMS1, KDM4D, MCM5, HMGB2, GGN, PIAS4, PAXX, CUL4B,
CDC7, HMGA2, APTX, RNF138, SEM1, HELQ, MCM2, SWI5, HROB, MPG, H2AX, SFPQ, CDKN2D, RBX1, TRAIP, ERCC5, GINS2, CYREN, PARG, SPIDR, BIVM, MCM8, FANCB, MC1R, RHNO1,
RAD54B, USP44, NHEJ1, XRCC1, MCM6, KAT5, GEN1, TDP2, SAMHD1, XRCC4, FAAP100, FAM111A, CSNK2A1, NEIL2, SFR1, HUS1B, POLD4, AP5Z1, SETX, CHD4, GINS4, CTBP1-DT, CETN2, UBE2V2, PSMD14,
TEX264, CIB1, UBE2N, ERCC2, ATXN3, EXO5, MTA1, SWSAP1, TONSL, DTX3L, UHRF1, MCM9, SPO11, NME1, SLC30A9, FIRRM, WDR48, FTO, ACTR8, FAAP24, EYA3, PALB2, SPATA22, RNF8, AP5S1,
USP9X, CDC45, POLN, TP53, NUCKS1, PRMT6, CSNK2A2, ABL1, RAD21L1, PARP9, SYCP1, SMC5, XNDC1N, RNF168, TP53BP1, CUL4A, TRIP13, SLF1, PMS2P3, ASCC1, SMCHD1, ERCC6L2, SMARCAD1, MCM4, GCNA,
MLH3, SIRT1, ELOF1, SETD2, BABAM2, RNF111, PLK1, MMS22L, POGZ, HSF2BP, RFWD3, SET, TP73, BABAM1, PMS2P5, MPND, EYA1, ASTE1, HUWE1, CDCA5, USP7, ZBTB7A, NSMCE2, SLF2, ERCC8,
HMGB1, C14orf39, HELLS, TDG, IFFO1, USP47, MLH1, HTATSF1, MSH4, PCNA, A8MVJ9, TNP1, ZFYVE26, VCPIP1, PDS5B, PPP4C, DCLRE1C, CHEK2, YY1, MSH5, H2AC25, RNASEH2C, REC8, CDK7, UVSSA,
ASCC3

Identifier: GO:0006281
Parent terms: is a DNA metabolic process; is a DNA damage response
Child terms with annotated genes: single strand break repair (14); recombinational repair (126); DNA synthesis involved in DNA repair (17); base-excision repair (49); nucleotide-excision repair (62); pyrimidine dimer repair (2); mismatch repair (32); double-strand break repair (218); DNA alkylation repair (10); interstrand cross-link repair (41); mitochondrial DNA repair (6); DNA replication proofreading (3); UV-damage excision repair (12); protein-DNA covalent cross-linking repair (10)
